Organism: Homo sapiens
Source: Harmonizome dataset TISSUES Text-mining Tissue Protein Expression Evidence Scores
Set type: tissue
Association: protein-tissue associations from automated text-mining of biomedical literature
Measurement: association by text-mining

Genes (73):
DLX6 NKX2-1 PAX6 DLX1 EMX1 TBR1 DLX5 GSX2 DLX2 RELN CHAT OTX1 LMO3 VAX1 NPY MNX1 LHX5 RND2 GABARAPL1 ACHE GNRH1 LHX8 CDH8 ZFHX3 NR2F1
HMX2 LHX1 MAP1B NTN1 EFNB3 LHX6 GML CALB2 CELSR3 CALB1 ROBO2 BMP5 NTS ATRX ISL1 TH TNR LHX2 NPFF SEMA3F GABARAP NPS EPHB3 NR2F2 EPHA4
PAFAH1B1 PYCR1 SHH SLC12A1 FOXG1 PVALB TECTA SEMA3A HMOX2 ACR PPT1 MEA1 OTX2 SMARCA4 SMARCA2 NEFH GHRH FAAH ASCL1 FLNA SST NRP1 GAP43

Gene set: basal telencephalon
The region of the telencephalon lying deep in the cerebral hemispheres. (BRENDA Tissue and Enzyme Source Ontology, BTO_0002448)
